Organism: Rattus norvegicus
Source: Gene Ontology annotations
Aspect: biological process
Evidence codes: IBA biological aspect of ancestor; IEA electronic annotation; ISO sequence orthology

Genes annotated directly (7):
- LOC120102505 (cyclin-dependent kinases regulatory subunit 2-like): involved in, IBA; IEA
- Cks1b (CDC28 protein kinase regulatory subunit 1B): acts upstream of or within, ISO | involved in, IEA
- Cks2l1 (CDC28 protein kinase regulatory subunit 2 like 1): involved in, IBA; IEA
- Smc5 (structural maintenance of chromosomes 5): acts upstream of or within, ISO
- Cdk1 (cyclin-dependent kinase 1): acts upstream of or within, ISO
- Cks2 (CDC28 protein kinase regulatory subunit 2): acts upstream of or within, ISO | involved in, IEA
- Cks1l (CDC28 protein kinase regulatory subunit 1-like): involved in, IBA; IEA

Genes annotated directly: involved in, IEA (4):
Ccna2, Ccnb1, Ccnb2, Cit

Further genes annotated to more specific terms (124):
Abcb1a, Abcg2, Acvr1b, Anapc2, Apc, Arpp19, Birc5, Brsk1, Brsk2, Bub1b, Cacul1, Calm1, Calm2, Calm3, Camk2a, Camk2b, Camk2d, Camk2g, Ccdc57, Ccna1, Ccnb3, Ccnd1, Ccnd2, Ccnd3, Ccne1,
Ccne2, Ccnf, Ccng1, Ccni, Ccnjl, Ccno, Ccny, Cdc25a, Cdc25b, Cdc25c, Cdc27, Cdc5l, Cdk10, Cdk14, Cdk2, Cdk4, Cdk6, Cdkn1b, Chek1, Chek2, Chmp2a, Chmp4b, Chmp7, Clasp1, Clasp2,
Ctdp1, Dbx2, E2f1, E2f3, Eif4e, Eif4ebp1, Ensa, Eps8, Fbxl15, Fbxl7, Fbxo43, Foxm1, Gadd45a, Gpr132, Hinfp, Hspa8, Id4, Iqgap3, Itgb1, Kat14, Kdm8, Khdrbs1, Lats1, Lats2, Mastl,
Mnat1, Myb, Myc, Nasp, Nes, Nfatc1, Nfia, Nfib, Nfix, Paics, Phf8, Pias1, Pim2, Plcb1, Plk1, Plk2, Plk3, Pole, Ppat, Ppm1d, Ppp2r2d, Ppp3ca, Ppp6c, Rb1, Rbbp8,
Rcc1, Rhou, Rpl24, Rps6, Rps6kb1, Skp2, Spast, Spdya, Tacc3, Taf10, Taf2, Tcf19, Tpd52l1, Trim71, Ube2a, Ube2c, Ube2m, Ube2s, Ush1c, Usp22, Usp26, Usp29, Usp37, Wnt10b

GO term: mitotic cell cycle phase transition
The cell cycle process by which a cell commits to entering the next mitotic cell cycle phase.
Identifier: GO:0044772
Parent terms: is a cell cycle phase transition; is a mitotic cell cycle process
Child terms with annotated genes: G1/S transition of mitotic cell cycle (69); G2/M transition of mitotic cell cycle (46); metaphase/anaphase transition of mitotic cell cycle (6); exit from mitosis (16)
